Organism: Homo sapiens
Source: miEAA, MNDR precursor

microRNAs (12):
hsa-mir-124-2, hsa-mir-451a, hsa-mir-151a, hsa-mir-371a, hsa-mir-663a, hsa-mir-664a, hsa-mir-124-3, hsa-mir-1972-1, hsa-mir-509-1, hsa-mir-1184-1, hsa-mir-203a, hsa-mir-486-1

microRNA set: Diabetes Mellitus
